# congenital muscular dystrophy-dystroglycanopathy type A11

Organism: Homo sapiens
Source: Alliance of Genome Resources disease annotations
Evidence codes: IAGP association of genotype and phenotype

A congenital muscular dystrophy-dystroglycanopathy type A that has material basis in homozygous or compound heterozygous mutation in B3GALNT2 on 1q42.3.

Associated genes (1):
- B3GALNT2 (beta-1,3-N-acetylgalactosaminyltransferase 2): implicated, IAGP

Identifier: DOID:0111230
Synonyms: congenital muscular dystrophy-dystroglycanopathy with brain and eye anomalies, type A11; MDDGA11; muscular dystrophy-dystroglycanopathy (congenital with brain and eye anomalies), type A, 11; Walker-Warburg syndrome or muscle-eye-brain disease B3GALNT2-related
Parent terms: is a congenital muscular dystrophy-dystroglycanopathy type A
